# nod2

Organism: Homo sapiens
Source: Harmonizome dataset GeneRIF Biological Term Annotations
Set type: biological term
Association: gene-biological term associations from literature-supported statements describing functions of genes
Measurement: association by literature curation

nucleotide-binding oligomerization domain containing 2. This gene is a member of the Nod1/Apaf-1 family and encodes a protein with two caspase recruitment (CARD) domains and six leucine-rich repeats (LRRs). The protein is primarily expressed in the peripheral blood leukocytes. It plays a role in the immune response to intracellular bacterial lipopolysaccharides (LPS) by recognizing the muramyl dipeptide (MDP) derived from them and activating the NFKB protein. Mutations in this gene have been associated with Crohn disease and Blau syndrome. Alternatively spliced transcript variants encoding distinct isoforms have been found for this gene. [provided by RefSeq, Jun 2014] (NCBI Entrez Gene Database, 64127)

Genes (65):
- ANKRD17 (ankyrin repeat domain 17)
- CDKAL1 (CDKAL1 threonylcarbamoyladenosine tRNA methylthiotransferase)
- TRAF4 (TNF receptor associated factor 4)
- IL1RN (interleukin 1 receptor antagonist)
- NOD2 (nucleotide binding oligomerization domain containing 2)
- OAS2 (2'-5'-oligoadenylate synthetase 2)
- RIPK2 (receptor interacting serine/threonine kinase 2)
- IL6 (interleukin 6)
- VIM (vimentin)
- ICAM1 (intercellular adhesion molecule 1)
- IL1B (interleukin 1 beta)
- ARHGEF2 (Rho/Rac guanine nucleotide exchange factor 2)
- TLR2 (toll like receptor 2)
- TLR9 (toll like receptor 9)
- BIRC2 (baculoviral IAP repeat containing 2)
- DMBT1 (deleted in malignant brain tumors 1)
- TLR4 (toll like receptor 4)
- TNFSF15 (TNF superfamily member 15)
- PTPN22 (protein tyrosine phosphatase non-receptor type 22)
- MAVS (mitochondrial antiviral signaling protein)
- TLR10 (toll like receptor 10)
- TLR1 (toll like receptor 1)
- CASP1 (caspase 1)
- MMP9 (matrix metallopeptidase 9)
- RNASEL (ribonuclease L)
- MAPKBP1 (mitogen-activated protein kinase binding protein 1)
- CCDC122 (coiled-coil domain containing 122)
- ATG16L1 (autophagy related 16 like 1)
- IL23A (interleukin 23 subunit alpha)
- NFKB1 (nuclear factor kappa B subunit 1)
- AAMP (angio associated migratory cell protein)
- DEFB4A (defensin beta 4A)
- NLRP3 (NLR family pyrin domain containing 3)
- ARHGEF7 (Rho guanine nucleotide exchange factor 7)
- PELI3 (pellino E3 ubiquitin protein ligase family member 3)
- LACC1 (laccase domain multifunctional purine nucleosidase 1)
- MIR122 (microRNA 122)
- TLE1 (TLE family member 1, transcriptional corepressor)
- TLR5 (toll like receptor 5)
- PTPN2 (protein tyrosine phosphatase non-receptor type 2)
- TRIM27 (tripartite motif containing 27)
- CHIT1 (chitinase 1)
- IRF3 (interferon regulatory factor 3)
- CD14 (CD14 molecule)
- XIAP (X-linked inhibitor of apoptosis)
- IL23R (interleukin 23 receptor)
- ITCH (itchy E3 ubiquitin protein ligase)
- UBC (ubiquitin C)
- BSG (basigin (Ok blood group))
- DUOX2 (dual oxidase 2)
- CXCL8 (C-X-C motif chemokine ligand 8)
- TLR8 (toll like receptor 8)
- CD86 (CD86 molecule)
- RAC1 (Rac family small GTPase 1)
- CX3CR1 (C-X3-C motif chemokine receptor 1)
- RIGI (RNA sensor RIG-I)
- IL17C (interleukin 17C)
- SQSTM1 (sequestosome 1)
- IFIH1 (interferon induced with helicase C domain 1)
- SH2B3 (SH2B adaptor protein 3)
- CD274 (CD274 molecule)
- TNF (tumor necrosis factor)
- CD34 (CD34 molecule)
- NOD1 (nucleotide binding oligomerization domain containing 1)
- CCL20 (C-C motif chemokine ligand 20)
